# increased replication fork arrest at mating-type locus

Organism: Schizosaccharomyces pombe
Source: PomBase single-locus phenotype annotations

A cellular process phenotype observed in the vegetative growth phase of the life cycle in which replication fork arrest at the mating-type locus occurs to a greater extent than normal.

Genes whose perturbation gives this phenotype (1):
- pfh1 (DNA repair and recombination protein): pfh1+ (wild_type, Knockdown, gel electrophoresis) PMID:22426534

Identifier: FYPO:0003920
Synonyms: increased replication fork arrest at mating-type locus during vegetative growth
Parent terms: is a abnormal replication fork arrest at mating-type locus
